Organism: Homo sapiens
Source: Harmonizome dataset Phosphosite Textmining Biological Term Annotations
Set type: biological term
Association: protein-biological term associations by occurrence of biological term in abstracts of publications describing phosphosite on protein
Measurement: association by text-mining

Genes (1463):
RB1, KIRREL1, BAIAP2, FOS, PTPN3, PDE5A, PTPN12, CIITA, NTRK2, HNRNPC, ELK3, MAPK8IP1, AURKA, HGS, DVL1, TOPBP1, ANKRD6, DDR1, NOS2, STRADA, TNNI3, TAOK2, EIF6, CD300LB, CENPE,
RHEB, EGFR, SPRY2, PDE4B, PTPN11, CNGB3, PSMC5, BRAF, MAFA, RPS6KB2, ACP1, CLSPN, CD6, KCNA5, H3-3B, ETS2, SPRY4, AGER, ATF1, BID, JDP2, NFATC2, TH, CIC, KCNJ11,
STK38L, PTPN7, NTRK3, CXCR2, NTRK1, RAD50, RHBG, FOXG1, SAMSN1, ITGB2, PRKAA1, CCND3, YWHAB, PDE3B, SNW1, NIFK, CRHR1, CASP3, PGAP3, MAPK8IP3, PTPRE, KLF4, GKAP1, IL22RA1, GRB10,
CARD11, FCER1G, VDR, NPHP1, PITPNC1, CDK6, MAP3K14, MED28, OGT, SYP, RRAD, IGF2BP1, ATM, CPLX1, ARPP19, SIAH2, MAPKAPK5, STATH, WDR77, FPR2, DOK2, MLXIPL, PFN1, SCNN1B, OPRD1,
LPCAT2, SLC1A2, LDLRAP1, IRF4, KCNN4, MKNK2, COIL, RASGRF1, DISC1, PDCD4, TRAF2, DIXDC1, MELK, NFKB1, AHNAK, IRF3, SF3B1, DUT, PRKAR2A, CDC25C, RND3, CASR, CRK, LMNB2, SMAD9,
HNRNPD, MAPT, GUCY2EP, BAD, ADAM22, SHANK3, CARM1, PRKRA, ING1, NGFR, IQGAP2, PDX1, CSK, FANCG, GABRG2, IFNGR1, CASP8, STAT6, MAP3K3, TRPV5, PTGES3, EPOR, EIF5, RCSD1, BCL10,
SH2D3A, DUSP16, ZAP70, ADK, NKX3-2, CEBPB, KCNK3, TP73, CD40, PKN1, PPP1R8, CDC6, PREX1, CNR1, BAZ1B, RHO, GRIN2B, F3, KSR2, FGFR3, ADAM12, ZFYVE16, PCYT1A, PSIP1, DCD,
THOC5, CKAP4, EIF2AK3, RORA, MAPKAPK3, FHIT, HSPB1, PXN, RICTOR, TLE1, TTC5, CA9, PDE4C, POU4F1, PAK6, SETDB1, PTPRR, JAK3, LEF1, S100A11, H2BC15, PDPK1, PVR, PLA2G4A, PTEN,
PRKD3, TRPC7, DUSP4, PPM1G, SYNGAP1, CDK7, RTN4, XRCC6, SRC, CSF3R, MAP2K1, PIKFYVE, BCR, KHDRBS3, STAMBP, AQP4, CETN2, SCN2A, GRIA2, LGALS3, DYRK2, NCOA1, PEBP1, PLD2, CSF1R,
SFPQ, EPS8, CEBPA, CUL3, RASA1, TAB1, H2AX, SLC4A1, RPS6KA5, GPSM2, AGAP2, PRKG1, OPRK1, HNRNPA1, FPR1, MDM4, NEDD9, JUNB, KARS1, TERF2, GRB2, CYTH2, RCC1, TFPT, COL17A1,
CAMK2G, GABRB3, TTI1, ETV1, MAP4K1, ADRB2, KCNJ4, RALA, MAP3K6, ADD2, BMF, NR0B2, NTSR2, YBX1, GRK1, H2AC4, TK1, TAB2, BCLAF1, ARHGAP5, AFAP1L2, NOX4, PRKCZ, CILK1, MAPK15,
MCL1, NFE2L2, TLR8, TRIP6, RAG2, CST4, PNKP, TRHR, STAG2, RAC1, HERC2, SNAI1, PLCB3, VAV3, FRS2, IRS1, P2RX6, SPRED1, MBD4, GNG12, PAWR, NCOA2, MDC1, USP4, RDX,
TP63, SKP2, MYD88, JUND, PDGFRB, PDE4D, RYR2, MERTK, GOLGA2, CCNE1, SH3BP5, POLR1G, SP3, MARCKS, RPS3, RACGAP1, TGFB1I1, CDK9, SLC6A2, DRD3, KLF16, BRSK1, SIGLEC10, CNN1, GEM,
SGK3, BRCA1, S1PR1, STAT5B, PELP1, CLK2, CHEK1, KLRF1, SDC4, RELB, NFASC, PRDX6, DAB2IP, HNRNPA0, FBXL2, ALOX5, ZC3HC1, SSTR2, FCGR2B, LCP1, BDKRB2, CRTC2, PDIA3, KCNMA1, OTUD5,
CACNA1D, GSK3B, GRM1, WWOX, RAD51, PPP1R14A, BNC1, LIMA1, ITGB1, LMNA, RANBP3, HNRNPL, MIXL1, PLCB1, KRT8, G3BP1, PARD6A, CCND1, LAT, HNRNPK, TICAM2, SMAD2, TNFRSF1A, HSH2D, NDFIP2,
NPHS1, DUSP6, FOSL2, UBXN2B, PIN1, ADRA2A, DNM3, ILK, PIP5K1C, LMTK2, CSNK2A1, BCL2L11, MITF, NDC80, ACVR1B, RANBP2, FAF1, CD3E, TDP2, MRTFA, TLR5, ACTN1, ARPC5, PEAR1, EPHB3,
TYK2, SGO1, EP300, NUMA1, H3-3A, MED1, ATG13, ABI1, RASGRF2, RPS6KB1, TSC2, PAK2, MET, NFKBIA, MAD2L1, ESR1, HTR2C, GRB7, PSTPIP1, RAF1, CTNND1, HDAC9, FADD, IFNAR1, CTLA4,
FLT1, SELP, CAMK2A, LDHA, PSMA2, TAB3, MYL12B, FCRL4, ARFIP1, DGKK, PRKD2, STAT4, GSTA4, MCM3, MAP3K5, MVB12B, CDH13, ULK3, SLC28A2, CRMP1, TIAM2, NME1, RMDN3, L1CAM, BAK1,
KCNK2, CTCF, GRIN1, HIPK2, KCNJ16, ORAI1, NFKBIB, YES1, RAD17, MAPK12, KCNJ12, CAMK4, ELAVL1, RCAN1, SUN2, ESRRG, RUNX2, CDV3, SH3BP4, SH2B3, MYC, DAP, RRM2, PTK2, ESRRA,
C5AR1, CLU, PRDX1, ROBO1, MAVS, SGK2, LTB4R2, DLGAP1, EIF2S1, H2BC3, GAREM1, KCNQ4, PRKCG, MYLK2, NR5A2, STMN2, P2RY2, SNRK, RPLP1, RPA2, PRKCI, MCTS1, CREB1, TGFBR1, AHR,
P2RX7, WWC1, DLG2, POLR2A, IP6K2, PDE6G, HAVCR2, PJA2, FBXO43, CD37, FOXA2, IL21R, APOBEC1, EIF4G1, USF1, SIK1, BCKDHA, MUSK, SNAP25, PTK2B, OSTF1, TOB1, STIP1, IL1R1, CCT2,
PRKCA, DNM2, STK24, STYK1, GJA1, DGKA, WIPF1, MDM2, ITGB7, CDK1, ADRB1, SH3PXD2A, PRKCE, DAPK3, ASAP1, ITPR3, CCDC88A, SPSB1, ATP1A1, ELF3, ATXN1, INPPL1, DUSP29, GPR15, AHSG,
EZR, PTPRA, LYN, LRP1, HSF4, FOXC1, RIGI, CDX2, EIF4B, SH2D2A, CTNNB1, GATA1, ARAF, ERBB2, PPP1R17, MBP, SOS1, MEF2D, APTX, USP7, DIAPH3, MAPK1, TNNT2, PRKCQ, PACSIN1,
GORASP1, GRIA3, IRAK4, CBL, DACT1, NR1H2, AIP, ADAM17, CACNB1, YWHAG, PA2G4, RGS13, MAP3K11, ANKRD28, NR1I3, BLK, CACNA1B, KCNJ1, SMAD4, AHCYL1, LIFR, ZFYVE28, TELO2, MYLK, HORMAD1,
MAPRE2, SDCBP, VRK1, NYAP2, PGR, MUC1, SIKE1, BRSK2, PNPLA8, CLTC, KRAS, CACNG2, BANF1, ROCK2, PIK3R1, GRK2, RAD9A, BAG2, GRM5, CUL5, RBPJ, PPP1R13L, TBX2, BSN, STING1,
FGFR4, HRAS, LIMK2, MYCN, DOK1, SCN8A, PRKCB, SRPK1, GNAZ, LATS1, FASN, TOM1L1, NKX2-5, TBXA2R, CDK4, IRF7, GCH1, REM1, BRCA2, STAT2, ACE, FLI1, STAR, ZBTB4, NFATC1,
MAP3K4, MAPK9, HORMAD2, CAMKK1, EMD, MAPK4, NOS3, RPS6KA1, CAMK2B, GCSAM, ITGB1BP1, HDGF, AQP2, PARP1, FGFR2, RALGAPA2, PEAK1, VASP, RGS19, TNK2, PIAS2, GYS1, NFE2, RARA, TJP2,
NBN, FSHR, CDC25B, OPTN, FLT4, TIE1, DAPP1, EWSR1, MAF1, DCP1A, ARFGEF1, SYN1, RNF2, RTKN, SRF, LAIR1, IFI16, IRF5, LASP1, PAPOLA, GIT1, STMN1, NCKIPSD, ILF3, DRD4,
FXYD1, PIK3CD, MPLKIP, SLC9A1, CXCR4, CARD9, AKAP13, MTMR2, SH2D3C, MAPK10, TCF3, CASP1, ARHGEF7, FCGR2C, RPLP2, NR2C1, CYSLTR1, MZF1, HDAC7, KCND3, TOB2, NOXA1, CREBBP, RASSF1, MEF2C,
CASK, ANKRD17, PAK1, COP1, HIF1A, CREM, FOXO1, MYOCD, TP53BP1, SHC3, PDE4A, MAP4K3, EXOC4, CDH2, TBC1D4, STK11, CTTN, GTF2I, PGRMC1, KCNA4, LRRC4C, PLCL1, SH2B1, IFNAR2, ANP32B,
ATR, ETV6, ESR2, LSP1, TRAF3IP2, SP1, RBM17, MAP1B, WASL, NOL3, SGK1, FCGR2A, CD1D, KDR, CYP1A1, CDCP1, THEMIS2, NEUROD1, DZIP1, RABEP1, MYH9, PIK3AP1, ARPC1B, IL16, SIK2,
AKAP12, BTK, HDAC4, PPP2R5B, KCND2, PLCG1, AXIN1, MARK3, MAPRE3, BCL6, GATA4, NEFL, BNIP3, BAG6, PDCD10, ITGB4, SPHK1, HBP1, MSN, FAS, MAPK7, SMAD1, GRK7, TRPV1, KCNJ3,
WT1, IWS1, HOXB6, SCN5A, PPP1R12A, H3C1, BTG1, GRIK5, ARFIP2, ZFP36, SMAD5, LAT2, DAPK1, CSF2RB, ARHGEF4, HAS2, NF2, AKTIP, INSR, PIAS1, EYA3, AMOTL2, AURKB, PEA15, RBX1,
SKAP2, KAT5, DLC1, TRPC3, NUP153, CFL1, GNB1, RRN3, HSP90AB1, CDH5, SH3RF1, GLUL, MOK, CD19, RELA, GLI1, MARCKSL1, ZFP36L1, PFKFB2, TAL1, ELK1, ADCY8, STXBP1, THOP1, PRKDC,
PPP1R1B, SWAP70, EFNB2, TLR3, PTPN5, CDCA5, PPP1CA, PTPN18, SCNN1G, RPH3A, NHERF1, CAPN2, SKAP1, LRP6, IRS4, RPS27, PTPN1, TOP2A, MOS, CORO7, KSR1, CDKN1C, APBB2, PRKACA, RAP1GAP2,
APLP2, MAP3K8, BUB1B, ZWINT, MYL9, KEAP1, PTTG1, SYT2, RACK1, NPM1, PLD1, ERF, EPS15, STIM1, AKT1, CASS4, JAK1, SERPINF1, TERT, RAB24, ALK, SKI, EFNB1, SMARCD3, RHOA,
MPL, SH3GLB1, TRAF1, SNPH, NR1H4, FOXP3, MKNK1, TACSTD2, MSX2, TP53, TWIST1, JUN, DUSP8, ARHGAP35, ENAH, NFE2L1, FYN, PPP1R1A, PTHLH, STX1A, MAX, WAS, TIAM1, WASF2, HSPB6,
HTRA2, NEDD4L, THEM4, EXOC7, IQGAP1, VIM, CASKIN1, FMR1, CEP55, RPS6KA3, KDELR1, CCDC50, LIPE, NFATC3, CAV1, NABP2, PLIN1, USP28, KATNA1, MAP2, TRIM28, LY6G6F, PML, TEK, PLN,
NCOA3, RXRA, KIT, CASP6, DOCK7, MCM2, STK38, AMPH, CHD4, CD300LF, CLEC1B, JAK2, CLDN5, FGFR1, PTK6, AKAP9, IRAK1, CAVIN1, WWTR1, BMAL1, CD34, IRS2, PARD3, PPARG, DVL2,
MPZ, ANXA2, COPS6, STK39, MECP2, NCF4, PIP5K1B, TTK, AR, GLI3, NEK6, KCNH2, ERN1, KCNQ2, PBK, SPHK2, THRAP3, LEPR, PDHA1, CANX, LATS2, LRRK2, DLG1, CD33, MC1R,
KCNQ1, NR5A1, RGS18, SLC6A1, CD226, LILRB2, IL7R, CNN3, CD163L1, NEUROG1, DES, PTPN6, FABP3, VCL, CRY1, SPRED2, ATF2, TFRC, DPYSL3, RGS3, PDGFRA, CROCC, SQSTM1, PLSCR1, NUMBL,
FLNA, KALRN, CD3G, CRYAA, ADD1, WNK1, GRIN2A, CDK5, TRPV4, DYRK1A, GPI, RPS6KA4, PIK3R2, FOSL1, SLC9A3, CBLB, MAP3K2, SET, GRIK1, MAP2K3, VCP, ITK, VAV1, YAP1, PLEKHG5,
CCR5, DNM1, DAB2, S100A9, NSD2, ADCY2, NR4A1, PRKAA2, PRKCD, RPS6, ETS1, ARHGDIA, BCL2, CDK11B, NOTCH2, ASS1, KIF17, KCNA2, FZD3, MAP2K6, DCX, MST1R, SIPA1L1, CDT1, SLC25A5,
SPN, C3AR1, FLCN, TCF7L2, HTT, AKT1S1, HSPA5, CAD, KRT20, APAF1, FBXO31, HBEGF, SIVA1, NAGK, SASH3, FSCN1, CHUK, IRF2BP2, CALD1, STXBP5, PITPNB, FRAT1, NCF1, STAT1, ULK1,
TPM1, ATXN10, EXO1, NCAM1, NSMF, MAPK6, SMAD3, TRPC6, AGTR1, BMX, TFEB, HCLS1, DAG1, BECN1, STK4, KIF20B, GAP43, MINK1, CTNNA1, APPL1, MPIG6B, SDC1, NRIP1, EIF4EBP1, RASGRP1,
STAP2, IL2RB, MAZ, CASP9, LIMK1, FLRT1, NDRG1, AP2M1, WEE1, HCRTR1, DSTN, BIK, CD28, APC, CALY, CYP2E1, MVB12A, PAG1, E2F1, PRKN, TGFBR2, STAT5A, DOK7, GABPA, CACNA1C,
CAV2, OXSR1, DDR2, MAPK8, ARAP3, CDKN1B, BCAR1, PILRA, PDIA6, ROS1, STK3, NFKB2, SFN, ERBB3, SLC12A3, KCNB1, CCKBR, ITPR2, PRKD1, SIT1, SH3GL2, PDLIM2, TUBG1, ASAP3, CPEB1,
SRSF10, CABP1, PDC, CABP4, SOX9, MAPK3, YWHAQ, RUNX1, CRKL, MS4A2, STAM, ERBB4, ARPP21, CCAR1, NGEF, CDC27, SOCS3, ROR2, ARHGAP31, KRT17, TSC1, MYB, AGA, CITED2, TP53RK,
DIAPH2, LRRFIP2, EPHA4, ITPR1, DEPTOR, CHRM2, AMBRA1, RPTOR, FYB1, GAB1, KCNC4, MEF2A, MOB1B, BMP15, AICDA, KLRC1, PDE11A, GHR, TTC3, CBX1, PAM, DPYSL2, NFKBIE, PPP2CA, HES6,
BLM, GAB2, GRIA1, ARMC10, BRIP1, RASGRP3, ID3, MARK2, DAXX, MAP3K7, SH2B2, BLNK, ITGB3, ACACB, AATF, DLG4, IL13RA1, SYK, HMGB1, EIF4E, STRAP, RBL2, CSPG4, NEFM, EPHA2,
RGS14, NEK9, AKT2, CD200R1, PINK1, HDAC5, HSF1, CD247, SH3BP2, RUFY1, NOTCH1, SH3PXD2B, ROCK1, FOXO4, PPARGC1A, ATRIP, ELK4, KIDINS220, ABCA1, WNK2, HTR2A, KCNA3, PLK1, TIRAP, MAGI1,
SHC1, ARHGAP24, DDI2, RGS7, TCP1, FBXW8, RAP1B, PLCG2, CD84, ACACA, INPP5D, VANGL2, CDC37, EPHB2, APP, KHDRBS1, CRYAB, SREBF1, FTH1, PPM1B, FOXO3, MAPK14, FOXM1, DUSP5, NF1,
SMTNL1, SMC1A, SIAH1, EPHB1, BLVRA, SNCA, CDK2, NUP50, TNFAIP3, AVPR2, SCRIB, CHEK2, CD22, BMPR2, IL6ST, CENPA, ANXA1, RIN1, URI1, RAB11FIP2, KCNN1, SORBS3, SLC12A1, PTPRT, GMFB,
RPS6KA2, REM2, KLC2, DIAPH1, MORC2, NOS1, CDKN2D, WEE2, PARN, IKBKG, OPRM1, IRX2, TRPC4, ABL1, CFTR, IL1A, ADAP1, IKZF1, AVEN, SMAD7, PIMREG, STC2, ZNF622, GFAP, CDKN1A,
ECT2, CEACAM3, MAG, ITGA4, OSMR, PAK5, FOXO6, MTOR, PRKAR1A, RGS10, EEF2K, DNM1L, GIT2, STK17B, KIF11, CDH1, ENG, RBM4, SYNJ1, IL4R, ICAM1, MAP2K5, CD79A, P2RX3, DAB1,
PECAM1, YWHAZ, AGO2, TRADD, TAX1BP1, MKLN1, BEX1, SSB, PRL, EEF2, MECOM, ELMO1, SH3GL1, F9, EPHA3, ARRB1, KRT18, IGF1R, DROSHA, WNK4, GRID2, CHRM4, DCLK1, MAP2K4, CDC34,
SLC9A5, CEACAM1, CAMK2D, LCK, MLH1, STAT3, GSK3A, LCP2, FURIN, TARDBP, RIMS1, PDCD6IP, RET, RAPGEF1, DUSP1, PPP1R2, NACA, AKAP1, MCU, MAP2K2, AQP5, SREBF2, JPH2, NR4A2, CAMK1,
BMPR1A, CSRP2, TUBGCP6, MME, KIF2C, STAM2, FGB, IKBKB, LY9, TSPYL2, PKN2, SLAMF1, CIB1, APBB1, ERRFI1, GRB14, CDC25A, SIRPA, NFATC4, RGS16, RBBP8, EIF2B5, MAPKAPK2, KCNK18, CCNB1,
SLC12A2, NCOR2, EIF4G3, CALM1, CD5, PPARA, NUMB, NR3C1, ACTN4, SPI1, HNF1A, PRLR, FLT3

Gene list: signal
